Organism: Sus scrofa
Source: Gene Ontology annotations
Aspect: molecular function
Evidence codes: IEA electronic annotation

Genes annotated directly (2):
- NMUR1: enables, IEA
- NMUR2: enables, IEA

GO term: neuromedin U receptor activity
Combining with neuromedin U to initiate a change in cell activity.
Identifier: GO:0001607
Synonyms: NMUR activity
Parent terms: is a neuropeptide receptor activity
